Transcription factor: NFE2L2 (NFE2 like bZIP transcription factor 2)
Species: Homo sapiens
Database: ChEA3 tissue library, breast
Content: genes co-expressed with the factor in samples of this tissue

Co-expressed genes (300):
KLF5, IFNGR1, RP11-443P15.2, NAB1, SEPTIN10, BTG3, PPTC7, CD59, CAB39, CLIC4, CLIP4, HOXA1, TP63, KLF3, TES, MET, ABHD13, RRAS2, NCKAP1, EHBP1, ANXA1, NDFIP2, GNAI1, INPP1, FAM3C2P,
ACTR3, HSP90B1, TIPARP, TNFRSF10B, CD44, FBXO3, SLC71A1, FMNL2, ACVR1, GNPDA2, FAM3C, RAB38, CAST, SERPINB8, LIG4, PSAT1, PDIA3, ETS2, NCOA7, KLHL2, FBXO30, SPART, PITPNB, SLC18B1, LUZP1,
PRKRA, CWC22, GADD45A, PAFAH1B1, NCK1, CREG1, PJA1, GLS, NDEL1, RND3, CSTA, ZNF770, AHR, CASP4, MAT2B, DNM1L, CASP1, ZNF222, USP12, ZC3H12C, BNIP2, COPS2, YAP1, TGFA, CLDND1,
KPNA3, CD109, TSLP, PTPN12, ATP11B, PDLIM1, CMPK1, HMGN4, KDSR, UFM1, IL1A, ITGB1, DSE, COPB1, FAS, AEBP2, VPS4B, JRKL, RECQL, UGP2, LAMC1, UBLCP1, SH3GLB1, IL20RB, NIPA2,
TAB2, PHLDB2, PPFIBP1, CTTNBP2NL, SINHCAF, CCNYL1, EXOC6B, WTAP, EIF1B, ELL2, AGPS, UBE2D3, B3GNT5, MTMR2, CMTM6, CNOT6LP1, SLK, PKP2, MPZL1, IRF6, ARFGAP3, SDHAF3, EMP1, PPP3R1, MPZL2,
UBE2E3, SLC22A15, ANXA3, CASP3, FNDC3A, LDHB, SMNDC1, MYO1E, TBC1D22B, TFG, SCPEP1, METAP1, PRNP, RBM7, SNAI2, ITCH, SLC9B2, ANXA8, AZI2, UBA3, PLA2G4A, SUCLA2, PSMA1, PKN2, TBC1D23,
CLINT1, NUS1, ADH5, HSD17B12, CDC50A, BPGM, TMBIM1, PICALM, EOGT, SQOR, FAR1, G3BP2, RNASE7, PERP, CAP1, AC005336.4, RPS6KA3, ABLIM1, SLC7A11, AMOTL1, C1orf116, OAT, OSMR, RAG1, STRAP,
HPS5, YBX3, CHIC2, GLRX3, GNG12, PLS3, EREG, MARK1, RYK, UGT1A10, LRRC8D, SEPTIN2, MYO1B, SEL1L3, HADHB, ABRAXAS2, CEBPZ, FAM135A, MED21, OTUD4, KLF10, SERPINB5, VPS26A, TANK, WASF1,
ABCB10P4, RAB9A, AKR1C3, RIPK4, NRBF2, PPP1R14C, AKR1C1, SLC16A1, NFKB1, PTGS2, MCU, TNFRSF21, ITGAV, STK17A, RNF111, YOD1, ACTR2, ADAM17, RNASEH1P1, PPP2R2A, CSNK2A2, AL109923.1, CCDC82, MORC3, PELI1,
ATP2C1, SGK1, STRN, IGF2BP2, GOPC, KCMF1, LRP12, ZC3H7A, PPP4R1, SWAP70, AKIRIN1, PRKD3, SESTD1, CTD-2015B23.2, SPRY2, RNF145, SERPINB13, IFI16, CAMSAP2, BIRC2, RAB3GAP1, F3, EFNB2, HSPA5, TMEM237,
SERINC1, SDCBP, PPP1CB, BBS7, PRRG1, VAMP3, RTTN, P3H2, CLDN12, ZNF132, LIMA1, ITPRIP, TDRP, BIVM-ERCC5, ADGRA3, HMGB3P8, MSANTD4, RNF6, ELAC1, UXS1, SOCS5, KYAT3, ARL2BP, RALB, LHFPL2,
DUSP7, PIBF1, ALDH1L2, GCLC, GPR87, SLC35B3, TRMT11, RIOK3, MEX3C, EXT2, CAV1, HIVEP2, AIDA, LACC1, MTPN, RP11-420O16.2, RNF217, SERPINB7, COMMD8, MFN2, NLRP3P1, ULBP1, C21orf91, RAB1A, DNAJB4
